mitochondrial degradosome
Bos taurus, Gene Ontology annotations

A mitochondrial protein complex with 3' to 5' exoribonuclease activity that participates in intron-independent turnover and processing of mitochondrial transcripts. In humans, the mitochondrial degradosome is a pentameric complex, and in yeast it exists as a heterodimer.

Identifier: GO:0045025
Synonyms: mtEXO
Parent terms: is a mitochondrial protein-containing complex; is a exoribonuclease complex
Aspect: cellular component
Evidence codes: IEA electronic annotation

Genes annotated directly (2):
- PNPT1 (polyribonucleotide nucleotidyltransferase 1): part of, IEA
- SUPV3L1 (Suv3 like RNA helicase): part of, IEA
